# Cyanosis

Organism: Homo sapiens
Source: Harmonizome dataset DisGeNET Gene-Disease Associations
Set type: disease
Association: gene-disease associations curated from genetic association studies
Measurement: genetic association by data aggregation from genome-wide association and other genetic association studies

A bluish or purplish discoloration of the skin and mucous membranes due to an increase in the amount of deoxygenated hemoglobin in the blood or a structural defect in the hemoglobin molecule. (Human Phenotype Ontology, HP_0000961)

Genes (13):
VEGFA, SERPINA1, SELP, ALDH2, PTK2B, ITGB3, AKT1, TRAP, GATA6, EPO, SDHD, TNF, HIF1A

Link: https://www.disgenet.org/browser/0/1/0/C0578475
